# Edema Disease

Organism: Homo sapiens
Source: Harmonizome dataset DisGeNET Gene-Phenotype Associations
Set type: phenotype
Association: gene-phenotype associations curated from genetic association studies
Measurement: genetic association by data aggregation from genome-wide association and other genetic association studies

Genes (10):
FUT2, ANKS1B, FUT1, SULT2A1, IL33R, STX1A, STX2, MCHR2, SDCBP, SDCBP2

Link: https://www.disgenet.org/browser/0/1/0/C0276093
